Organism: Schizosaccharomyces pombe
Source: PomBase single-locus phenotype annotations

Genes whose perturbation gives this phenotype (3):
- mtf2 (translation protein): mtf2::kanMX6 (disruption, Not assayed or wild type, cell growth assay) PMID:29458562
- ppr10 (protein Ppr10): ppr10deltaPPR (partial_amino_acid_deletion, Knockdown, cell growth assay) PMID:34119521
- ptc4 (mitochondrial serine/threonine protein phosphatase PP2C catalytic subunit Ptc4): ptc4delta (deletion, Substance quantification) PMID:22139357; ptc4-deltaN1-28 (partial_amino_acid_deletion, Not assayed or wild type, Substance quantification) PMID:22139357

Phenotype: abolished cellular respiration
A cellular process phenotype observed in the vegetative growth phase of the life cycle in which cellular respiration does not occur.
Identifier: FYPO:0000562
Synonyms: absent respiratory metabolism; cellular respiration abolished; cellular respiration abolished during vegetative growth; respiratory metabolism abolished
Parent terms: is a abnormal cellular respiration
